MIER2
Homo sapiens, Enrichr library BioPlex 2017

Set type: proteins that physically interact with the named protein or belong to its complex
Resource: http://bioplex.hms.harvard.edu/

Genes (23):
- ACAD11 (acyl-CoA dehydrogenase family member 11)
- AGAP1 (ArfGAP with GTPase domain, ankyrin repeat and PH domain 1)
- AGAP3 (ArfGAP with GTPase domain, ankyrin repeat and PH domain 3)
- CDYL (chromodomain Y like)
- CYBRD1 (cytochrome b reductase 1)
- E2F6 (E2F transcription factor 6)
- EHMT1 (euchromatic histone lysine methyltransferase 1)
- EHMT2 (euchromatic histone lysine methyltransferase 2)
- HDAC1 (histone deacetylase 1)
- HDAC2 (histone deacetylase 2)
- HDIP1 (HDAC and MIER1 interacting protein 1)
- L3MBTL2 (L3MBTL histone methyl-lysine binding protein 2)
- MGA (MAX dimerization protein MGA)
- PCGF6 (polycomb group ring finger 6)
- PEX14 (peroxisomal biogenesis factor 14)
- PHLDB3 (pleckstrin homology like domain family B member 3)
- PLD1 (phospholipase D1)
- SIN3A (SIN3 transcription regulator family member A)
- TFDP1 (transcription factor Dp-1)
- TUBA4A (tubulin alpha 4a)
- USP11 (ubiquitin specific peptidase 11)
- WIZ (WIZ zinc finger)
- ZNF644 (zinc finger protein 644)
